Organism: Mus musculus
Source: miEAA, NPInter mature

microRNAs (38):
mmu-miR-6539, mmu-miR-144-3p, mmu-miR-708-3p, mmu-miR-28a-3p, mmu-miR-29a-3p, mmu-miR-29c-3p, mmu-miR-124-3p, mmu-miR-495-3p, mmu-miR-500-3p, mmu-miR-222-3p, mmu-miR-323-3p, mmu-miR-676-3p, mmu-miR-466l-3p, mmu-miR-29b-3p, mmu-miR-1961, mmu-miR-582-3p, mmu-miR-9-3p, mmu-miR-126a-5p, mmu-miR-27a-3p, mmu-miR-149-5p, mmu-miR-883a-3p, mmu-miR-221-3p, mmu-miR-1192, mmu-miR-125a-3p, mmu-miR-1928,
mmu-miR-128-3p, mmu-miR-568, mmu-miR-539-3p, mmu-miR-148a-3p, mmu-miR-98-5p, mmu-miR-202-3p, mmu-miR-133a-3p, mmu-miR-320-3p, mmu-miR-148b-3p, mmu-miR-27b-3p, mmu-miR-1197-3p, mmu-miR-382-3p, mmu-miR-7a-1-3p

microRNA set: Btg2
